Organism: Homo sapiens
Source: Enrichr library Azimuth 2023
Set type: marker genes of a cell type
Resource: https://azimuth.hubmapconsortium.org/

Genes (9):
- CTNND2 (catenin delta 2)
- FEZF2 (FEZ family zinc finger 2)
- KCNC2 (potassium voltage-gated channel subfamily C member 2)
- KIAA1217 (KIAA1217)
- MCTP2 (multiple C2 and transmembrane domain containing 2)
- OR1L8 (olfactory receptor family 1 subfamily L member 8)
- PLXDC2 (plexin domain containing 2)
- RBM20 (RNA binding motif protein 20)
- SULF1 (sulfatase 1)

Gene list: Motor Cortex-cluster-FEZF2+ OR1L8+ Layer 5-6 Glutamatergic Neuron
